Organism: Homo sapiens
Source: miEAA, NPInter mature

microRNAs (43):
- hsa-miR-100-5p
- hsa-miR-101-3p
- hsa-miR-1237-3p
- hsa-miR-128-3p
- hsa-miR-1299
- hsa-miR-130a-3p
- hsa-miR-145-3p
- hsa-miR-149-3p
- hsa-miR-205-3p
- hsa-miR-214-3p
- hsa-miR-216a-3p
- hsa-miR-219a-1-3p
- hsa-miR-221-3p
- hsa-miR-27a-3p
- hsa-miR-27b-3p
- hsa-miR-29a-3p
- hsa-miR-30a-3p
- hsa-miR-30b-3p
- hsa-miR-30c-1-3p
- hsa-miR-30d-3p
- hsa-miR-30e-3p
- hsa-miR-3138
- hsa-miR-3148
- hsa-miR-32-3p
- hsa-miR-326
- hsa-miR-330-3p
- hsa-miR-339-3p
- hsa-miR-3681-3p
- hsa-miR-423-3p
- hsa-miR-4260
- hsa-miR-4272
- hsa-miR-4289
- hsa-miR-4290
- hsa-miR-4782-3p
- hsa-miR-509-3p
- hsa-miR-511-5p
- hsa-miR-570-3p
- hsa-miR-575
- hsa-miR-612
- hsa-miR-624-3p
- hsa-miR-6766-3p
- hsa-miR-93-3p
- hsa-miR-936

microRNA set: DDAH1
